# proline transport

Organism: Bos taurus
Source: Gene Ontology annotations
Aspect: biological process
Evidence codes: IBA biological aspect of ancestor; IEA electronic annotation; ISS sequence or structural similarity

The directed movement of proline, pyrrolidine-2-carboxylic acid, into, out of or within a cell, or between cells, by means of some agent such as a transporter or pore.

Genes annotated directly (5):
- SLC6A17 (solute carrier family 6 member 17): involved in, IBA; ISS
- SLC38A2 (solute carrier family 38 member 2): involved in, ISS; IEA
- SLC36A4 (solute carrier family 36 member 4): involved in, IEA
- SLC6A20 (solute carrier family 6 member 20): involved in, IEA
- SLC6A15 (solute carrier family 6 member 15): involved in, ISS; IEA

Identifier: GO:0015824
Parent terms: is a neutral amino acid transport; is a L-amino acid transport
Child terms with annotated genes: L-proline transmembrane transport (2)
